# 208 min post first-cleavage Ce

Organism: Caenorhabditis elegans
Source: WormBase development annotations

The time period encompassing the 208th minute post first cleavage at 20 Centigrade with respect to Sulston's lineage tree.

Genes expressed at this stage: WBPaper00040986 (112):
elt-2, fkh-4, lin-32, hnd-1, vab-7, elt-6, zip-9, tbx-9, B0310.2, hlh-16, irx-1, tbx-8, ZK185.1, pes-1, ref-1, zip-8, die-1, lir-2, hsp-3, nhr-2, dpl-1, mel-28, his-72, nhr-79, alr-1,
T22C8.3, hlh-26, isw-1, pros-1, pal-1, sup-37, sea-1, elt-1, nhr-171, dhhc-10, pax-3, aptf-4, pbrm-1, nhr-67, pha-4, ceh-36, nhr-25, lin-26, sdz-38, hlh-3, nhr-68, dsl-1, C50F7.5, cwn-1, madf-10,
attf-4, lin-39, cep-1, ceh-21, saeg-2, eef-1A.1, lgmn-1, nhr-69, R144.3, F21D5.9, eor-1, ceh-27, cnd-1, egl-5, gadr-1, tlp-1, ceh-41, dmd-4, mir-57, tbx-35, attf-2, sma-9, nhr-57, rad-54.L2, lin-11,
pgp-3, mab-5, lsy-27, glp-1, lin-13, tps-2, unc-130, nob-1, hlh-1, ref-2, F16B12.6, cdc-5L, ttx-3, swsn-7, ceh-43, skr-8, mml-1, lin-1, rbm-26, mep-1, hmg-11, tbx-11, egl-27, sdz-28, hmg-1.2,
dpy-31, tbx-38, myrf-2, ceh-6, mnm-2, nhr-23, nhr-49, C25D7.10, pgp-2, moe-3, ceh-16, nfyb-1

Identifier: WBls:0000319
Parent terms: is a occurrent; is a C. elegans life stage occurring during gastrulation; part of gastrulating embryo Ce
